xeroderma pigmentosum group D
Homo sapiens, Alliance of Genome Resources disease annotations

A xeroderma pigmentosum that has material basis in homozygous or compound heterozygous mutation in the excision repair gene ERCC2 on chromosome 19q13.

Identifier: DOID:0110845
Synonyms: xeroderma pigmentosum IV; xeroderma pigmentosum VIII; XP4; XP8; XPD; XPDC
Parent terms: is a xeroderma pigmentosum
Evidence codes: IAGP association of genotype and phenotype; IEA electronic annotation

Associated genes (1):
- ERCC2 (ERCC excision repair 2, TFIIH core complex helicase subunit): implicated via orthology, IEA based on Ercc2 (Mmu), xpd-1 (Cel) | implicated, IAGP
